Organism: Schizosaccharomyces pombe
Source: PomBase single-locus phenotype annotations

Genes whose perturbation gives this phenotype (20):
- alg6 (glucosyltransferase Alg6): alg6delta (deletion, microscopy) PMID:23697806
- arp42 (SWI/SNF and RSC complex subunit Arp42): arp42delta (deletion, microscopy) PMID:23697806
- atp10 (F1-F0 ATPase assembly protein): atp10delta (deletion, microscopy) PMID:23697806
- cph1 (Clr6 histone deacetylase-associated PHD protein-1 Cph1): cph1delta (deletion, microscopy) PMID:23697806
- dad5 (DASH complex subunit Dad5): dad5delta (deletion, microscopy) PMID:23697806
- emc6 (protein Emc6): emc6delta (deletion, microscopy) PMID:23697806
- erd1 (EXS domain-containing protein): erd1delta (deletion, microscopy) PMID:23697806
- kap111 (karyopherin Kap111): kap111delta (deletion, microscopy) PMID:23697806
- lac1 (sphingosine N-acyltransferase Lac1): lac1delta (deletion, microscopy) PMID:23697806
- med6 (mediator complex subunit Med6): med6delta (deletion, microscopy) PMID:23697806
- meu29 (protein meu29): meu29delta (deletion, microscopy) PMID:23697806
- mga2 (IPT/TIG ankyrin repeat-containing transcription regulator): mga2delta (deletion, microscopy) PMID:23697806
- nop52 (Nop52 family nucleolar protein): nop52delta (deletion, microscopy) PMID:23697806
- png1 (chromatin modification-related protein): png1delta (deletion, microscopy) PMID:23697806
- rpl3001 (60S ribosomal protein eL30): rpl3001delta (deletion, microscopy) PMID:23697806
- rpl3202 (60S ribosomal protein eL32): rpl3202delta (deletion, microscopy) PMID:23697806
- sgf73 (SAGA complex deubiquitinating submodule subunit Sgf73): sgf73delta (deletion, microscopy) PMID:23697806
- spc2 (signal peptidase subunit Spc2): spc2delta (deletion, microscopy) PMID:23697806
- stc1 (CLRC complex-Argonaute linker protein Stc1): stc1delta (deletion, microscopy) PMID:23697806
- ypa1 (type 2A protein phosphatase regulator): ypa1delta (deletion, microscopy) PMID:23697806

Further genes annotated to more specific terms (67):
acp2, act1, adf1, ags1, ain1, avt3, bgs1, bgs4, blt1, btn1, bud6, cdc12, cdc15, cdc3, cdc8, cdr2, chr4, chs2, clp1, end4, eng2, erg25, fab1, fim1, for3,
gef2, gmf1, imp2, lsk1, med18, med31, med8, mid1, mto1, myo1, myo2, myo51, myo52, myp2, naa25, nda3, nod1, orb6, pck1, pik3, plo1, pom1, ppa2, ppb1, pps1,
pxl1, rax2, rga1, rga2, rho1, rlc1, rng2, rng3, sbg1, sec3, skb15, spt8, stg1, sty1, tea4, ubr1, ypa2

Phenotype: abnormal actin cytoskeleton during vegetative growth
A physical cellular phenotype observed in the vegetative growth phase of the life cycle in which the amount, distribution, or morphology of all or part of the actin cytoskeleton is abnormal.
Identifier: FYPO:0002398
Synonyms: abnormal actin cytoskeleton physical object quality during vegetative growth
Parent terms: is a abnormal subcellular component during vegetative growth; is a abnormal actin cytoskeleton
Child terms with annotated genes: abnormal actin cytoskeleton morphology during vegetative growth (39); multiple actomyosin contractile rings present (1); abnormal actin cables (8); actin filaments present in increased numbers (2); abnormal actin cortical patch (9); abnormal actomyosin contractile ring (38); medial F-actin spot present (1)
